Gene list: GOBP_REGULATION_OF_SKELETAL_MUSCLE_CONTRACTION_BY_CALCIUM_ION_SIGNALING
Species: Mus musculus
Database: MSigDB 2026.2.Mm, GO biological process
Description: regulation of skeletal muscle contraction by calcium ion signaling
Exact source: GO:0014722

Members (7):
Casq1, Dmd, Dmpk, Gstm7, Gsto1, Prkd1, Rem1
